GO term: superoxide dismutase activity
Species: Gallus gallus
Database: Gene Ontology annotations
Description: Catalysis of the reaction: 2 superoxide + 2 H+ = O2 + H2O2.
Identifier: GO:0004784
Synonyms: superoxide:superoxide oxidoreductase activity
Parent terms: is a antioxidant activity; is a oxidoreductase activity, acting on superoxide radicals as acceptor
Aspect: molecular function
Evidence codes: IBA biological aspect of ancestor; IEA electronic annotation; ISS sequence or structural similarity

Genes annotated directly (2):
- SOD1 (superoxide dismutase 1, soluble): enables, IEA; ISS; IBA
- SOD2 (superoxide dismutase 2, mitochondrial): enables, IEA; IBA

Genes annotated directly: enables, IEA (4):
- CCS (copper chaperone for superoxide dismutase)
- CYGB (cytoglobin)
- GBE (globin E)
- SOD3 (superoxide dismutase 3, extracellular)
